microRNA: rno-miR-15a
Species: Rattus norvegicus
Database: miRecords validated targets

Validated targets (1):
- Cdc25a (cell division cycle 25A): PMID 18949056
